Organism: Homo sapiens
Source: Alliance of Genome Resources disease annotations
Evidence codes: IAGP association of genotype and phenotype; IEA electronic annotation

Associated genes (1):
- BMP1 (bone morphogenetic protein 1): implicated, IAGP | implicated via orthology, IEA based on bmp1a (Dre)

Disease: osteogenesis imperfecta type 13
An osteogenesis imperfecta that has material basis in mutation in the BMP1 gene on chromosome 8p21.
Identifier: DOID:0110342
Synonyms: BMP1-related condition; OI13; OI, type XIII; osteogenesis imperfecta type XIII
Parent terms: is a autosomal recessive disease; is a osteogenesis imperfecta
